Organism: Homo sapiens
Source: Harmonizome dataset GO Biological Process Annotations
Set type: biological process
Association: gene-biological process associations from curated gene annotations
Measurement: association by literature curation

Genes (11):
ATP1A2, ATP1A1, PLN, ADRB1, GATA4, PDE4B, SRI, SCN5A, PDE4D, STC1, ANK2

Gene set: regulation of cardiac muscle cell contraction
Any process that modulates the frequency, rate or extent of cardiac muscle cell contraction. (Gene Ontology, GO_0086004)
Link: http://amigo.geneontology.org/amigo/term/GO:0086004
